# autosomal dominant nonsyndromic deafness 89

Organism: Mus musculus
Source: Alliance of Genome Resources disease annotations
Evidence codes: IEA electronic annotation

An autosomal dominant nonsyndromic deafness that has material basis in heterozygous mutation in the ATOH1 gene on chromosome 4q22.

Associated genes (1):
- Atoh1 (atonal bHLH transcription factor 1): implicated via orthology, IEA based on ATOH1 (Hsa)

Identifier: DOID:0070612
Synonyms: ATOH1-RELATED CONDITION; Deafness, autosomal dominant 89; DFNA89; HEARING LOSS, AUTOSOMAL DOMINANT 89
Parent terms: is a autosomal dominant nonsyndromic deafness
